Kinase: BUB1 (BUB1 mitotic checkpoint serine/threonine kinase)
Species: Homo sapiens
Database: KEA3, PIPs library
Content: binding partners predicted by PIPs

Interacting proteins (8):
- AP1B1 (adaptor related protein complex 1 subunit beta 1)
- COPB2 (coat protein complex I subunit beta 2)
- CRKL (CRK like proto-oncogene, adaptor protein)
- JAK2 (Janus kinase 2)
- PTPN2 (protein tyrosine phosphatase non-receptor type 2)
- STAT1 (signal transducer and activator of transcription 1)
- STAT3 (signal transducer and activator of transcription 3)
- STAT5B (signal transducer and activator of transcription 5B)
